Organism: Mus musculus
Source: Alliance of Genome Resources curated wild-type expression
Aspect: anatomical structure

Genes expressed here (1):
- Mmp17 (matrix metallopeptidase 17): (TS22, knock-in reporter) PMID:28926609

Structure: median fibrous septum
Identifier: EMAPA:18274
Parent terms: part of tongue
